Transcription factor: ETS2 (ETS proto-oncogene 2, transcription factor)
Species: Homo sapiens
Database: ChEA3 tissue library, breast
Content: genes co-expressed with the factor in samples of this tissue

Co-expressed genes (300):
IFNGR1, YBX3, CH507-42P11.8, KLF13, FOSL2, NFIL3, SOWAHC, EOGT, SGK1, ITPKC, SIRPA, NDEL1, DSE, MYC, ITPRIP, KLF6, DUSP1, SOX7, ELL2, KDSR, KLF10, B3GNT5, TP63, MYO1E, PTPRE,
COL4A6, IL6R, IL20RB, DUSP7, ANXA8, GM2A, MCC, TRIM29, GPR87, TGFBR2, EPAS1, EFNB1, TLL1, PPTC7, EMP1, SPSB1, IFI16, THBD, PHLDB2, THSD1, SCPEP1, BNC1, EGFLAM, IL4R, SNAI2,
TNS4, MARVELD1, PLPP1, MPZL1, KRT5, RNF145, IRF6, KLHL2, NFE2L2, CEBPD, PXDC1, OSMR, NNMT, PELI1, INPP1, SERPINB8, TNFRSF1A, RGS2, KLF5, LAMB1, CREB5, CASP1, FMNL2, IFNGR2, SEPTIN10,
RNASE7, CD93, ALS2CL, MCL1, CLMP, STX12, HIVEP2, SHC1, CSTA, RAB7B, TSLP, LUZP1, FSTL3, GALNT2, PNRC1, KRT17, ANXA1, SLC16A1, MMP28, NFKB1, KRT6A, PRNP, DDIT4, BCL2L2, TMBIM1,
FAS, TSHZ3, CXCL2, IFFO2, PHC2, MAP4, ZFP36, RAET1G, KCTD12, RIN2, CD109, VSIR, AVPI1, BDKRB2, SERPINB5, ANXA8L1, B4GALT1, CHST3, PI4K2A, BLCAP, ZFP36L2, SLC2A9, CMIP, PERP, PNLIPRP3,
MGAT1, TMEM43, SLC9B2, HNRNPA1P33, SH3GLB1, RIPK4, C22orf23, HBEGF, GADD45A, SERPINB13, CRTAP, LIMA1, EHD2, WTAP, CES2, COL17A1, TIPARP, MPZL2, GNAI1, PDK4, BMP1, NAMPT, EDNRB, SH3TC1, DSG3,
TRIB1, NTF4, TRIM35, PPP1R14C, OTUD1, GALNT18, SLC22A15, PDLIM1, P3H2, WASF2, KLF9, IL1RN, MOB3B, TNFRSF10B, NECTIN1, SLC18B1, INPP5D, DSG2, CAVIN1, RNF19B, DKK3, HAS3, TUBB6, FOXO1, CDH13,
TNFRSF10D, CAST, AMOTL1, ARHGAP23, TNFAIP1, CREG1, ACVR1, NCOA7, MAPKBP1, EVA1C, DST, CDH3, GNA15, GJB5, DENND5A, CSNK1E, COL7A1, SPART, RNF217, C1RL, FAT2, HTRA1, IL36R, EFNB2, LAMB3,
ADGRL4, LIMK2, HMGB3P8, SH3PXD2A, C1orf116, PCDHGB7, MAP4K4, SOCS3, TENT5B, SH3PXD2B, FLRT3, CTSC, CASP4, PHYHIP, TINAGL1, HOXA1, FEZ1, ABLIM1, NIPAL4, DENND2B, CLCA2, SGPP2, DSC3, TICAM1, MFN2,
PALLD, AFAP1L1, BMP2, ZFP36L1, SERPINB3, SLC6A15, RHOBTB2, AHNAK2, ATP2B4, KIZ, SIK1, ADGRF4, ADGRA3, RNF149, TBC1D2, ACSL4, KANK1, RNF144B, PALM2AKAP2, SAT1, RAB38, SLC31A2, IFNAR2, C1orf74, PLAGL1,
MT1X, GEM, JAZF1, ARHGEF4, CD1D, GSTP1, TES, STOM, SERPINB7, ATF3, NAB1, KCTD10, FERMT1, FOLR3, LATS2, CAV1, PCDHGC3, CHSY1, EHBP1, JAG1, SLC1A3, SUSD6, NUDT11, SGMS2, TNFRSF10A,
NFKBIZ, SOX15, ITGB4, GLIPR1, GNAL, RBFOX2, ATP10D, EGR1, WLS, ZBED2, ROS1, FKBP9, CTTNBP2NL, KLF4, LHFPL2, S1PR1, PPP1R18, MSN, PID1, RTTN, SULT1E1, ARHGEF3, TLCD3A, UGP2, AC013461.1
